Organism: Mus musculus
Source: Alliance of Genome Resources curated wild-type expression
Aspect: anatomical structure

Genes expressed here (8):
- Tbx1 (T-box 1): (TS16, knock-in reporter) PMID:11971873
- Tlx1 (T cell leukemia, homeobox 1): (TS17, RNA in situ) PMID:7908826
- Nkx2-6 (NK2 homeobox 6): (TS16, RNA in situ) PMID:9486544
- Pbx1 (pre B cell leukemia homeobox 1): (TS16, immunohistochemistry) PMID:15581866
- Map3k5 (mitogen-activated protein kinase kinase kinase 5): (TS17, RNA in situ) PMID:17602894
- Cd44 (CD44 antigen): (TS17, immunohistochemistry) PMID:7507029
- Hoxb3os (homeobox B3 and homeobox B2, opposite strand): (TS17, RNA in situ) PMID:7635047
- Jag1 (jagged 1): (TS17, RNA in situ) PMID:26577899

Structure: 4th branchial arch ectoderm
Identifier: EMAPA:16768
Parent terms: is a branchial arch ectoderm; part of 4th branchial arch
